microRNA set: SP3
Species: Homo sapiens
Database: miEAA, miRTarBase mature

microRNAs (6):
hsa-miR-124-3p, hsa-miR-1260b, hsa-miR-218-5p, hsa-miR-223-3p, hsa-miR-27a-3p, hsa-miR-484
